Set: Gated Channel Activity (GO:0022836)
Species: Homo sapiens
Database: Enrichr library GO Molecular Function 2026
Set type: genes annotated to a Gene Ontology molecular function
Resource: http://www.geneontology.org/

Genes (17):
BEST1, KCNK1, KCNK2, SCN7A, TMC1, TMC2, TMC3, TMC4, TMC5, TMC6, TMC7, TMC8, TMEM266, TMEM63A, TMEM63B, TMEM63C, ZACN
